# Colitis, Collagenous

Organism: Homo sapiens
Source: DisGeNET, all sources
Class: Disease or Syndrome

Score 0.1 to 0.3 (2):
- HLA-DQA1 (major histocompatibility complex, class II, DQ alpha 1)
- HLA-DQA2 (major histocompatibility complex, class II, DQ alpha 2)

Score below 0.1, mostly text-mined (19):
IL6, MMP1, MMP9, TNF, CHGA, CCN2, IFNG, IL1B, MMP7, PTEN, TIMP1, TTR, ACAD8, IL37, IL22, IL23A, QRSL1, IL21, NOD2

UMLS: C0238067
